Organism: Homo sapiens
Source: DGIdb

Targets (7):
- ALOX15 (arachidonate 15-lipoxygenase): DTC
- AVPR1A (arginine vasopressin receptor 1A): inhibitor; ChEMBL, GuideToPharmacology
- AVPR1B (arginine vasopressin receptor 1B): inhibitor; GuideToPharmacology
- AVPR2 (arginine vasopressin receptor 2): inhibitor; GuideToPharmacology
- CYP3A4 (cytochrome P450 family 3 subfamily A member 4): DTC
- MAPK1 (mitogen-activated protein kinase 1): DTC
- OXTR (oxytocin receptor): inhibitor; ChEMBL, GuideToPharmacology

Compound: RELCOVAPTAN
